Organism: Homo sapiens
Source: ChEA3 tissue library, hematopoietic
Content: genes co-expressed with the factor in samples of this tissue

Co-expressed genes (300):
RPS4XP18 PRELID3BP10 SLC38A1 NPM1P47 TMEM183AP1 AC090954.5 UBE2V2P1 PRELID3B RP11-345I18.6 RP11-686D22.3 ASB17 RP11-40F6.1 AC018712.2 RP11-529H22.1 RP11-738O11.13 AKIRIN2 ARF1P1 AC012493.1 CMB9-14B22.1 RP11-343H5.4 ADORA3 OR5K3 CTD-3030D20.1 CCDC97 CEP72
RP11-63K6.1 HDC RP11-318C24.1 LRRC47 SPEM1 CYRIB RPL36AP55 MRPS16P2 DCAF8L1 INPP5A UBE2Z RP11-389C8.1 TCHP BCL2A1 MS4A2 RP11-545E8.1 CTD-2311A18.1 SNRPEP7 USP8P1 CT45A11P RP11-33B1.1 RP11-574K11.31 SNRNP25 CTD-2158P22.4 PET117
SMU1 ACTG1P4 DYNLT4 DLL4 ZC3H12A SLC18A2 CTA-246H3.11 RP11-419M24.4 ZNF35 TRIM27 TPT1P3 HMGB1P15 RP11-81H14.3 RP11-331N16.1 IFI27L2 NBPF14 RP1-15D7.1 RP11-343C2.10 FEZF2 ITGA4 RPL18AP8 SEPTIN7 NPM1P10 RAP1GAP2 OR5P3
RP11-45P15.2 CLINT1 FUCA1P1 DNAJC25 COX6A1P2 MBD3L1 TUBBP8 SMIM1 PSMD12 THBS1 RP11-699A7.1 RPL30P5 HDHD2 CSRNP1 ZSCAN12 PRELID3BP3 METRNL B3GAT3 PAQR6 C1QTNF12 AL031601.5 TMCO4 RP11-342M3.2 MXD4 PAQR5
RP3-477M7.6 AC005588.2 ZMYND15 HGS MAP3K8 MRPS16 SYTL3 FP325317.1 STRN RP1-92C4.1 RP1-273G13.1 ZNF512B EPS8L1 PIM3 RP11-3J10.7 BABAM1 ALOX5 RPL19P20 RP11-360O19.5 TVP23BP1 ATG101 RP11-110J1.2 AKAP17A ABHD17A RALA
RNH1 PLEKHM2 RP11-14K2.1 RP3-522D1.2 DNAJC3 TAF7 RP11-297L17.6 FOSL2 RP11-528A10.2 SERPINB2 RASSF1 SPCS3 RRP1B RGPD6 CSNK1D RELT RP3-445O10.1 RP4-792G4.3 UBALD2 RWDD4P1 TTC14 SLC16A3 RARA ELF4 AHR
TLE3 ANXA9 RNF113A FMNL1 CEBPB TEC HELZ2 TYRO3P MAN2A2 GPX8 ZNF646 IFITM10 RP11-397G5.2 FBRS ARL8A ACTG1P15 NFKBIE SEPTIN7P9 UBA52P6 AC021016.7 DRAP1 NPM1P41 KLF13 PDHB MAFF
HMGB1P26 RPS3P7 RARG SULT1E1 CTD-2287O16.1 RPL21P23 CSF2RB SBNO2 RIN3 C1QBP EHD1 RP11-1267H10.2 EFHD2 RP11-66N5.2 SEMA6B PLEC FLII JUNB TPT1P1 GAPDHP25 SLC31A1 KDM3A RP11-380G5.3 RALGDS CCDC88C
SQSTM1 BHLHE40 DOT1L WDR45B RPL12P40 ADAM8 PLEKHO2 SPPL3 GRINA RALBP1 RP11-692N5.2 NEK5 NUDT21 NFKB2 PHLDA1 ZNF385A RNF166 RP11-1079K10.1 HHIPL1 GCNT1 RP11-115A15.2 MAPKAPK2 RP11-424C20.2 ERO1A MIDN
PIK3R5 HMGB1P13 UPF3AP3 RP11-5P22.1 RP11-255I10.1 PFKFB3 ARFGEF2 TMEM259 NDFIP2 SIPA1L2 SNRPEP2 MBD1 PPP1R12C RP11-722G7.1 SLC9A8 CASP1 TRARG1 ZNF707 SPI1 OR2A20P WHAMM LTBR CXCL8 PLEKHO1 RP11-359H3.1
GRIN3B PPP1CA BCL3 NR4A3 SNRPEP5 TPM3P7 LMTK1 RAPGEF1 AFF4 RP11-468E2.2 CYTH1 FURIN GAPDHP74 CTD-2161E19.1 BTF3P11 SRC FZR1 MAP7D1 LMNA DYNC1H1 HTR7 MTCH1 KRTAP5-4 RP11-330M2.4 CRLF1
RP11-140C5.3 RP11-112N23.1 UPP1 P2RY11 PHF1 SH3BP2 NOTCH2 CHMP4B FTH1 USF2 PDCD1 ZNF451 RPS9 RP3-399J4.2 TNFAIP3 H2BC20P OGFR RPL13AP2 GNA13 MEF2D UNC93B1 CLASRP MYO1G RPL23AP89 ATP2B1

Transcription factor: HIC1 (HIC ZBTB transcriptional repressor 1)
